Organism: Bos taurus
Source: Gene Ontology annotations
Aspect: biological process
Evidence codes: IEA electronic annotation; ISS sequence or structural similarity

Genes annotated directly (5):
- CTSS (cathepsin S): involved in, IEA
- GPR151 (G protein-coupled receptor 151): involved in, IEA
- GPR4 (G protein-coupled receptor 4): involved in, ISS; IEA
- LGMN (legumain): involved in, IEA
- SLC9A1 (solute carrier family 9 member A1): involved in, ISS; IEA

Further genes annotated to more specific terms (10):
SCNN1A, SCNN1B, KCNK4, KCNK9, GNAQ, GPR68, RAB11B, TRPV1, KCNK3, CHP1

GO term: response to acidic pH
Any process that results in a change in state or activity of a cell or an organism (in terms of movement, secretion, enzyme production, gene expression, etc.) as a result of a pH stimulus with pH < 7. pH is a measure of the acidity or basicity of an aqueous solution.
Identifier: GO:0010447
Parent terms: is a response to pH
Child terms with annotated genes: cellular response to acidic pH (12)
